malate synthase activity
Saccharomyces cerevisiae S288C, Gene Ontology annotations

Catalysis of the reaction: acetyl-CoA + glyoxylate + H2O = (S)-malate + CoA + H+.

Identifier: GO:0004474
Parent terms: is a acyltransferase activity, acyl groups converted into alkyl on transfer
Aspect: molecular function
Evidence codes: IBA biological aspect of ancestor; IDA direct assay; IEA electronic annotation; IMP mutant phenotype; ISS sequence or structural similarity; RCA reviewed computational analysis

Genes annotated directly (2):
- DAL7 (malate synthase DAL7): enables, IMP PMID:23642236; IDA PMID:8462696; IEA; ISS; 3 more
- MLS1 (malate synthase MLS1): enables, IMP PMID:23642236; IMP PMID:8878673; IEA; ISS; 3 more
